# flavonoid 3'-monooxygenase activity

Organism: Arabidopsis thaliana
Source: Gene Ontology annotations
Aspect: molecular function
Evidence codes: IDA direct assay; IEA electronic annotation

Catalysis of the reaction: a flavonoid + NADPH + H+ + O2 = 3'-hydroxyflavonoid + NADP+ + H2O.

Genes annotated directly (1):
- TT7 (Cytochrome P450 superfamily protein): enables, IDA PMID:11030432; IEA

Identifier: GO:0016711
Parent terms: is a oxidoreductase activity, acting on paired donors, with incorporation or reduction of molecular oxygen, reduced flavin or flavoprotein as one donor, and incorporation of one atom of oxygen
